Relations of Homo sapiens WFDC5 in MSigDB transcription factor motif sets, through Pathway Commons

WFDC5 has its expression controlled by PAX4.